Organism: Homo sapiens
Source: Harmonizome dataset dbGAP Gene-Trait Associations
Set type: trait
Association: gene-trait associations curated from genetic association studies
Measurement: genetic association by data aggregation from genome-wide association and other genetic association studies

Genes (9):
FADS1, APOE, PLTP, POLR1HASP, APOA5, ADAMTS3, NTAN1, MLXIPL, ABCA1

Set: Lipid Metabolism
disease cluster belonging to disease group metabolic (Genetic Association Database)
